Hypomature dental enamel
Homo sapiens, Human Phenotype Ontology gene annotations

A form of hypomineralization of enamel characterized by a chalky appearance of the enamel with orange, brown, or white color.

Identifier: HP:0011085
Synonyms: Immature tooth enamel
Parent terms: is a Enamel hypomineralization

Genes with this phenotype in their diseases (1):
- WDR72 (WD repeat domain 72): amelogenesis imperfecta hypomaturation type 2A3 (OMIM:613211)
